NUCB2 (Homo sapiens): relations recorded in MSigDB transcription factor motif sets

NUCB2 has its expression controlled by RUNX1; SP1.